Organism: Homo sapiens
Source: ChEA3 tissue library, breast
Content: genes co-expressed with the factor in samples of this tissue

Co-expressed genes (300):
RP11-325P15.2 OR5P2 RP11-311P8.2 PPP1R26P5 PEBP1P3 RP11-466G12.2 AC005033.6 PKP4P1 RP11-188P8.3 OR10X1 OR52L1 IGKV3D-34 IGKV3-34 CTD-3073N11.7 SLC35G6 AC073465.2 RP11-861L17.2 TAS2R41 MYO5BP1 AC000362.1 AC062016.1 RP11-575C1.1 NODAL PPP1R26P3 RP11-707E21.1
RP11-275A14.1 AC084290.2 MTND1P31 RP11-63N3.2 SLC7A15P MTND5P3 FSHR RP11-343C2.10 GNAI2P2 RP11-144M17.1 MAGEA13P MYO5BP3 RP11-129H15.1 IGHV3OR16-12 RPL3P1 ABCC12 C3orf85 TEDDM2P TSSK4 MTND2P25 RP5-930J4.5 SNRPGP16 RP11-109L13.1 SNX18P5 RPL36AP13
FCF1P9 RPL26P35 RP4-736I12.1 SUB1P4 RP11-201K10.3 CORO7 MYO5BP2 RPL6P8 OR51B8P TRBV7-1 HIC2 OR1D4 RP11-775B15.3 PARD6A DNAJC18 EIF3IP1 RP11-597A11.3 SH2D6 RPL17P40 IMPDH1P10 PPP1R26P1 OR7E130P RP11-337C18.4 RP11-642D6.1 SDAD1P2
RP11-762J3.1 LYZL6 AK6P2 DNTT NACAP6 KCNA4 RP11-107C16.2 RPL18P13 GARIN3 EQTN IFT52 LRRN4 AC139103.1 FAM231A HECA NANOGP8 RP1-209B5.2 RP11-457D20.2 NBPF22P GLYCAM1 IFFO1 SSU72P1 OR7A11P RPL7P3 RP3-492P14.2
OR11H13P NONO RP11-166J22.1 SLC25A31 RP11-452K20.1 TDGP1 PNLDC1 KRT18P26 NPAP1P4 GSTZ1 UBAP1 ZPBP RP11-366M4.11 KCTD16 AC005943.2 RP11-1267H10.2 CH17-128G5.1 ASS1P2 RP11-548N1.1 OR5BK1P SLC9A3P1 MAP1LC3B LGALS13 RP11-434H6.2 MRPL42P6
RP11-51C14.1 NR1D2 KYAT1 YY1 UBE2H RP11-294C11.8 PRDM16 CTA-150C2.20 OR5M9 RBM11P1 RPL30P1 SPATA19 RP11-317B17.3 AC006026.1 RP11-468N14.11 S100Z DUS4L RP11-448N11.3 SVOPL OR1A2 RP11-122L4.2 MED29 MPPED2 SLC6A6 ZNF487
GDF9 OR4A9P AC010967.1 OR6M3P LYPLA1P1 PTGER4P3 RIMKLA DOK4 RP11-686D22.2 HAS1 RP11-49C9.2 RP11-539D10.1 RP11-654E17.2 OR2W1 FOXD4L1 KCNH4 RP11-436J20.1 VPREB3 AC068491.3 NEO1 CYP4F10P AC006366.3 RP11-694I15.7 LAT AC013267.1
PHB1P13 NDUFS5P4 TRBV5-6 OR4M1 PAX7 OR13C9 N4BP2 RP11-167N24.3 HMGB3P18 PSMC1P10 PLPPR1 CYP2B6 EXOC5 FADS2B PGGT1BP1 MTCO3P8 RPS3AP29 FBP2P1 GCNT1P5 TMPRSS5 PSMC1P8 OR6U2P ZNF764 PIAS1 LRGUK
AL022237.3 DEDD RP11-446E9.1 NUDT2 GLULP5 MTATP6P18 PCSK7 OR5M11 PCF11 SIRPB3P ZNF155 DDX39B RP11-654F3.1 RP11-407P15.2 FOXD4L4 AC013268.4 PRF1 RP11-107K17.2 IL21 MARK2P6 FTHL18P NME9 CIMIP6 RP11-477E3.2 AC213203.1
JCHAINP1 RP11-137F15.1 FCGR2B RP11-737O24.3 RP11-400K9.2 DVL2 OR52S1P CTNNA2 TACR2 HSD17B3 IL2 MTND4LP18 MTCO1P22 SLC26A11 GHRL SLC26A5 HMGB3P10 TAF1L CCDC73 RP11-114H24.4 TRBV12-5 WWP1P1 TRAV8-1 AC140725.8 TRBV21-1
FAM3A MAML3 SUMO1P2 NAT16 VN1R80P BP-21201H5.1 FAM53A COXFA4P2 SLC38A1 STAG3 RSPH10B GARIN1B ZNF563 AP000295.9 MTND4P27 CASS4 RP11-65E22.2 RBM4B SNRPGP15 CTD-2547E10.6 TEX12 IFNG DASS-23B5.1 ACD RP11-757O6.4
RP11-49K24.9 TPI1P2 JMJD6 RP11-142L1.3 AC069063.2 OR10G1P SPTLC1P5 RP11-1070B7.1 PPATP1 RAB6C-AS1 CCDC122 TIMM44 ADAM30 UBE2F-SCLY ACSM6 PLIN5 TTC4P1 RP11-681L4.1 FARSBP1 FDPSP4 AC016772.4 RP11-627K11.3 CTD-2146O16.1 RP4-814D15.1 ZSCAN25

Transcription factor: ZNF804B (zinc finger protein 804B)
